# mismatch base pair DNA N-glycosylase activity

Organism: Xenopus laevis
Source: Gene Ontology annotations
Aspect: molecular function
Evidence codes: IEA electronic annotation

Catalysis of the removal of single bases present in mismatches by the cleavage the N-C1' glycosidic bond between the target damaged DNA base and the deoxyribose sugar. The reaction releases a free base and leaves an apurinic/apyrimidinic (AP) site.

Genes annotated directly (1):
- tdg.S (thymine DNA glycosylase S homeolog): enables, IEA

Further genes annotated to more specific terms (2):
mbd4.L, mutyh.L

Identifier: GO:0000700
Parent terms: is a DNA N-glycosylase activity
Child terms with annotated genes: purine-specific mismatch base pair DNA N-glycosylase activity (1); pyrimidine-specific mismatch base pair DNA N-glycosylase activity (2)
